PMC8200445-JCSM-12-629-s002.xlsx-RET Vs disuse-Unnamed 17 RET
Homo sapiens, Enrichr library Rummagene kinases

Study: PMC8200445
Set type: gene sets mined from supplementary tables of open-access papers
Resource: https://rummagene.com/

Genes (61):
- ABHD3 (abhydrolase domain containing 3, phospholipase)
- ALG8 (ALG8 alpha-1,3-glucosyltransferase)
- ANKRD12 (ankyrin repeat domain 12)
- ARFGEF1 (ARF guanine nucleotide exchange factor 1)
- BAZ1A (bromodomain adjacent to zinc finger domain 1A)
- BCAS2 (BCAS2 pre-mRNA processing factor)
- BTAF1 (B-TFIID TATA-box binding protein associated factor 1)
- C2CD5 (C2 calcium dependent domain containing 5)
- CBX3 (chromobox 3)
- CCDC28A (coiled-coil domain containing 28A)
- CIRBP (cold inducible RNA binding protein)
- CLK1 (CDC like kinase 1)
- COL4A3 (collagen type IV alpha 3 chain)
- CREBZF (CREB/ATF bZIP transcription factor)
- DDX17 (DEAD-box helicase 17)
- DMTF1 (cyclin D binding myb like transcription factor 1)
- EIF3A (eukaryotic translation initiation factor 3 subunit A)
- FNBP4 (formin binding protein 4)
- FUBP1 (far upstream element binding protein 1)
- HMGB1 (high mobility group box 1)
- HMOX1 (heme oxygenase 1)
- HNRNPR (heterogeneous nuclear ribonucleoprotein R)
- ITPRID2 (ITPR interacting domain containing 2)
- KHDC4 (KH domain containing 4, pre-mRNA splicing factor)
- KIAA0753 (KIAA0753)
- LUC7L3 (LUC7 like 3 pre-mRNA splicing factor)
- NKTR (natural killer cell triggering receptor)
- NR2C1 (nuclear receptor subfamily 2 group C member 1)
- OGT (O-linked N-acetylglucosamine (GlcNAc) transferase)
- PAN2 (poly(A) specific ribonuclease subunit PAN2)
- PARP2 (poly(ADP-ribose) polymerase 2)
- PDLIM3 (PDZ and LIM domain 3)
- PNN (pinin, desmosome associated protein)
- PPIG (peptidylprolyl isomerase G)
- PPP1R12A (protein phosphatase 1 regulatory subunit 12A)
- PPWD1 (peptidylprolyl isomerase domain and WD repeat containing 1)
- PRP4K (pre-mRNA processing factor kinase PRP4K)
- PSMB4 (proteasome 20S subunit beta 4)
- PSMC6 (proteasome 26S subunit, ATPase 6)
- RBBP7 (RB binding protein 7, chromatin remodeling factor)
- RBM39 (RNA binding motif protein 39)
- RBM5 (RNA binding motif protein 5)
- REV3L (REV3 like, DNA directed polymerase zeta catalytic subunit)
- SACM1L (SAC1 like phosphatidylinositide phosphatase)
- SAT1 (spermidine/spermine N1-acetyltransferase 1)
- SLK (STE20 like kinase)
- SNAP23 (synaptosome associated protein 23)
- SRRM1 (serine and arginine repetitive matrix 1)
- SRSF11 (serine and arginine rich splicing factor 11)
- SRSF5 (serine and arginine rich splicing factor 5)
- SSB (small RNA binding exonuclease protection factor La)
- STX16 (syntaxin 16)
- TAF12 (TATA-box binding protein associated factor 12)
- TAX1BP1 (Tax1 binding protein 1)
- TOP1 (DNA topoisomerase I)
- TOP2B (DNA topoisomerase II beta)
- TRA2B (transformer 2 beta homolog)
- UPF3A (UPF3A regulator of nonsense mediated mRNA decay)
- USP1 (ubiquitin specific peptidase 1)
- WSB1 (WD repeat and SOCS box containing 1)
- YJU2B (YJU2 splicing factor homolog B)
